Organism: Homo sapiens
Source: MSigDB 2026.2.Hs, GO molecular function

Members (198):
KBTBD13, ABLIM1, TLN2, TPM4, MYH13, PPP1R9A, CTNNA2, CFL2, ARPC2, ARPC5, PLEC, MYO10, BLOC1S6, COTL1, SPTBN1, ADD2, SHROOM4, MYO1D, ABLIM3, IQGAP2, TNNC1, RCSD1, ABITRAM, VIL1, AFDN,
MYO1B, TWF1, MYH10, MYH2, GJB6, WDR1, FERMT2, VPS16, ANTXR1, CORO2A, ERMN, MACF1, AMOTL2, SPTA1, CLASP2, DBNL, CAPZA2, KPTN, ACTN3, ACTR3, MARCKS, CD2AP, ARPC4, ACTN2, PICK1,
FMNL2, CORO6, ARPC3, CLMN, MYH9, MYH8, MICALL2, PPP1R9B, TULP1, MYH3, MISP, MYH7, ADD3, TAGLN3, TRIOBP, PANX1, PLS1, FMNL3, SPTBN2, ABI3, FLNC, LIMA1, PLS3, CNN1, MYO9B,
MYO6, AIF1, DMTN, ESPNL, CNN3, NEBL, GAS2L1, HCLS1, FHOD3, CORO1A, SLC6A4, ACTN4, TPM3, FSCN1, CORO2B, ADD1, CORO1C, SHROOM2, MARCKSL1, XIRP2, LUZP1, MYH15, FHOD1, TRPV4, TPM2,
SPTB, MYH1, CORO1B, MYO1E, AJUBA, POF1B, DSTN, FMNL1, MYH4, ESPN, SYNE1, VILL, AIF1L, ACTR2, SAMD14, NEXN, MYO1A, MICAL1, CTNNA3, MYO9A, CAPG, TNNI3, EGFR, ABL2, AVIL,
SPTBN5, ITPRID2, SHROOM3, IQGAP1, BIN1, LASP1, MYO18B, MICALL1, LIMD2, ACTN1, SHTN1, CAMSAP3, CTNNAL1, TWF2, CAPZA3, MAP1S, GAS2L3, MYH14, CFL1, ABL1, SPTBN4, EHBP1L1, ANXA8, EHBP1, MYO16,
ABLIM2, MYH11, FERMT1, SHROOM1, FLNA, FLNB, CNN2, ARPC1B, NRAP, LCP1, TMEM201, PKNOX2, HIP1, HIP1R, EFHD2, SCIN, ARHGAP27, CTNNA1, GSN, CACNB2, GAS2, FLII, CAPZA1, MPRIP, PHPT1,
MYH6, SPTAN1, CYFIP1, MYH7B, SYNE3, TPM1, IQGAP3, FSCN3, MYO7A, XIRP1, EZR, SVIL, MYL4, TAGLN2, CDK5R1, MYO18A, GAS2L2, EEF2, TTN, TLN1, FSCN2, NEB, CORO7

Set: GOMF_ACTIN_FILAMENT_BINDING
actin filament binding
Exact source: GO:0051015
